GO term: desmosome organization
Species: Canis lupus familiaris
Database: Gene Ontology annotations
Description: A process that is carried out at the cellular level which results in the assembly, arrangement of constituent parts, or disassembly of a desmosome. A desmosome is a patch-like intercellular junction found in vertebrate tissues, consisting of parallel zones of two cell membranes, separated by an space of 25-35 nm, and having dense fibrillar plaques in the subjacent cytoplasm.
Identifier: GO:0002934
Parent terms: is a cell-cell junction organization
Child terms with annotated genes: desmosome assembly (6); desmosome maintenance (2); desmosome disassembly (1)
Aspect: biological process
Evidence codes: IBA biological aspect of ancestor; IEA electronic annotation

Genes annotated directly (4):
- DSG2 (desmoglein 2): involved in, IEA
- DSP (desmoplakin): involved in, IEA
- PKP2 (plakophilin 2): involved in, IBA; IEA
- PKP3 (plakophilin 3): involved in, IEA

Further genes annotated to more specific terms (4):
SNAI2, DSG3, CDH1, PKP1
